Organism: Macaca mulatta
Source: Gene Ontology annotations
Aspect: molecular function
Evidence codes: IBA biological aspect of ancestor; IEA electronic annotation

Genes annotated directly (3):
- SLC4A10 (solute carrier family 4 member 10): enables, IEA; IBA
- SLC4A8 (solute carrier family 4 member 8): enables, IBA; IEA
- SLC4A9 (solute carrier family 4 member 9): enables, IEA

GO term: sodium,bicarbonate:chloride antiporter activity
Enables the transfer of a solute or solutes from one side of a membrane to the other according to the reaction chloride(in) + 2 hydrogencarbonate(out) + Na+(out) = chloride(out) + 2 hydrogencarbonate(in) + Na+(in).
Identifier: GO:0140892
Synonyms: sodium,hydrogencarbonate:chloride antiporter activity; sodium-dependent chloride/bicarbonate exchanger activity
Parent terms: is a sodium ion transmembrane transporter activity; is a metal cation:monoatomic cation antiporter activity; is a chloride:bicarbonate antiporter activity
